Organism: Homo sapiens
Source: ChEA3 tissue library, other lower GI
Content: genes co-expressed with the factor in samples of this tissue

Co-expressed genes (300):
FLRT3, PLAGL2, EGF, VSTM2B, IGF2BP1, NOL4, NEO1, IGF2BP3, FOXA1, ST6GAL1, CILK1, GAB1, NELL2, NEDD4L, CACNA1E, ATP8A1, IGF2BP2, EML4, NEUROD1, CELF3, NIPAL1, NLRP14, MYO7A, IGSF3, ARID3A,
TFEC, MUC17, CHST13, FGFR3, PDE3A, GNS, MYOM3, NKX1-2, SULT1C2, CASK, GATA6, P2RX1, NELL1, ERLIN2, SCGN, OSBP2, ATP9A, BMP5, C3orf22, ERBB3, SCG2, SLCO4C1, NOL4L, PPP1R3C, SLC7A7,
PIEZO2, POFUT1, ADD3, OLFM3, ISX, NCAPD2P1, TMEM38B, FMO1, NCAM1, PVR, ENC1, CYP2W1, HNF4A, UGT3A1, MAMDC4, GLS, RRAGD, MYT1, CUBN, SCPEP1, GPC3, SPANXN3, DDAH1, SLC19A3, OR2AT4,
NCR3LG1, CAMKV, DUSP16, RIMS3, BMP2K, GALC, PRKG2, MTSS1, TRIM71, ZNF827, SPOCK3, RET, GRIK4, HPN, TAGLN3, SLITRK1, CEBPA, C2orf72, REEP1, HEPH, NFATC2, AGXT2, MUC13, SLC17A5, RAB29,
PAH, AGT, ALDH18A1, PAX4, CNTN6, PPIAP22, KLHL13, AMACR, DENND5B, PHOX2B, LTA4H, SPRING1, ZNF189, NYNRIN, RFX6, MYBPHL, FOXP4, PRDM11, PKLR, GNPDA1, IGSF1, FAT1, TTYH2, HIF3A, ACVR1B,
PNMA3, PCSK1, MACIR, RMND5A, ELAVL4, PPP1R3B, LRATD1, ARRDC4, TSPAN6, CRKL, MAF, TRIM24, RP11-466H18.1, SULT1E1, SAMD5, CHRM3, SLC18A1, F2RL1, RAB3C, KANK4, GPC6, NEUROD6, TNS3, PTPRK, RP1-241P17.4,
APC, FZD7, IL22RA1, RP11-570P14.1, DSP, DCAF7, NCOA1, MEST, CLDN2, ATRN, PLEKHA6, MYORG, SPTBN1, INSM1, CPVL, HS3ST5, GCNT1, CPS1, GALNT1, BCOR, NHSL1, SLC35D1, RAB3D, RP3-407E4.3, RP11-407N17.3,
F7, PDE3B, UGT8, C19orf84, RARRES1, SHISA7, ALDH5A1, STMN2, ANO6, SNRPEP2, VPS35, ACVR1C, SOX9, PKIA, PITX2, ANK2, PRR5L, SSTR3, UNC5CL, COBLL1, SYT13, TEX2, ASAH1, LPGAT1, MED14,
TMEM45B, APOB, LIMA1, ST8SIA3, UPK3A, NPTN, ALDH1B1, FSTL5, TCF20, ATP8B1, PPIP5K1, PARD3B, PADI2, SUSD1, SSX2IP, CCNG1, GALNT5, RP3-422G23.4, IRF2BP2, SLC5A12, FRZB, CTD-2287O16.1, ADGRB2, SLC5A7, MRPS21P1,
MPDZ, RP1-161N10.1, ATP6V1B2, SEMA6A, FN3K, ACTL6B, PARP1P1, PLP1, POF1B, CRACD, NEU1, PDLIM5, CLDN6, LRPPRC, DYRK2, CHGA, BEND4, IGSF9, TMEM164, SLITRK3, GLCE, HEPACAM2, PLOD2, AC090498.1, SPANXN2,
TENM1, FBXO2, MAGI3, KIF5C, RALYL, RNF128, SEMA3D, DCX, CAMK4, ZSWIM5, IGFBPL1, RPS6KA3, CRYBA2, RPL7P1, ZFTA, DENND11, BRPF3, RAPGEF2, RTN1, NECTIN3, NBR1, MAB21L1, HEXB, RBBP4P5, RP11-527L4.9,
CLCN5, HMX2, SH3BGRL2, KLHL23, ANKMY2, RFLNA, STX3, DRP2, OPCML, CCNG2, ERAP1, CNNM4, PJA1, SOX6, SKP2, EEF1A1P5, KEL, CIB2, ITM2C, UGT3A2, MB21D2, EPHX2, VAV3, C3orf70, ARHGAP35

Transcription factor: THRB (thyroid hormone receptor beta)
